Organism: Rattus norvegicus
Source: miEAA, miRWalk GO mature

microRNAs (6):
- rno-miR-1-3p
- rno-miR-146a-5p
- rno-miR-206-3p
- rno-miR-290
- rno-miR-320-3p
- rno-miR-7a-5p

microRNA set: GO0043154 negative regulation of cysteine type endopeptidase activity involved in apoptotic process
